# hyperactive

Organism: Homo sapiens
Source: Harmonizome dataset GeneRIF Biological Term Annotations
Set type: biological term
Association: gene-biological term associations from literature-supported statements describing functions of genes
Measurement: association by literature curation

Genes (50):
ALDH5A1, MED23, MTOR, KRAS, DBH, RAB1A, KIFC1, ERG, BTC, ADAMTS13, TGFBR1, EGFR, STIM1, GREM1, KLF5, CLCN4, SIRT6, SETMAR, C3, HTR2A, HTR1A, MAPK12, SCNN1A, STAT3, NOS3,
PGR, KCNJ11, SNCA, STMN1, IL6, CAV1, MAPK14, RTL1, SCN5A, JUN, ADRB1, NOS1, SMAD2, ADRA2A, P2RX7, SMAD3, MAP3K7, PRKG1, OPRK1, CD247, JAK2, TGFB1, DEAF1, NR3C2, AIRE
